# glutamine synthetase activity

Organism: Aspergillus nidulans FGSC A4
Source: Gene Ontology annotations
Aspect: molecular function
Evidence codes: IBA biological aspect of ancestor; IEA electronic annotation; IMP mutant phenotype

Catalysis of the reaction: ATP + L-glutamate + NH4+ = ADP + H+ + L-glutamine + phosphate.

Genes annotated directly (2):
- ANIA_06654 (glutamine synthetase family protein): enables, IEA
- glnA (glutamate--ammonia ligase): enables, IBA; IEA

Shown not to apply (1):
- fluG (extracellular developmental signal biosynthesis protein FluG): enables, IMP PMID:7926755

Identifier: GO:0004356
Synonyms: glutamate-ammonia ligase activity
Parent terms: is a ammonia ligase activity
